Idiopathic CD4 lymphocytopenia ORPHA:228000
Homo sapiens, Enrichr library Orphanet Augmented 2021

Set type: genes associated with a disease
Resource: http://www.orphadata.org/

Genes (101):
- SH3BP1 (SH3 domain binding protein 1)
- CYBC1 (cytochrome b-245 chaperone 1)
- FKBP8 (FKBP prolyl isomerase 8)
- RGS19 (regulator of G protein signaling 19)
- ARF5 (ARF GTPase 5)
- ANKRD13D (ankyrin repeat domain 13D)
- GRK6 (G protein-coupled receptor kinase 6)
- ZNF581 (zinc finger protein 581)
- TBC1D10A (TBC1 domain family member 10A)
- AMPD2 (adenosine monophosphate deaminase 2)
- MIIP (migration and invasion inhibitory protein)
- SHKBP1 (SH3KBP1 binding protein 1)
- NADK (NAD kinase)
- TIGD3 (tigger transposable element derived 3)
- LRCH4 (leucine rich repeats and calponin homology domain containing 4)
- CORO7 (coronin 7)
- RNF167 (ring finger protein 167)
- PHF1 (PHD finger protein 1)
- GRK2 (G protein-coupled receptor kinase 2)
- REM2 (RRAD and GEM like GTPase 2)
- TSC22D4 (TSC22 domain family member 4)
- OPRL1 (opioid related nociceptin receptor 1)
- ZFTRAF1 (zinc finger TRAF-type and ring finger containing 1)
- TOR2A (torsin family 2 member A)
- GRAMD1A (GRAM domain containing 1A)
- PGS1 (phosphatidylglycerophosphate synthase 1)
- SOWAHD (sosondowah ankyrin repeat domain family member D)
- ARHGAP45 (Rho GTPase activating protein 45)
- SAP25 (Sin3A associated protein 25)
- CSK (C-terminal Src kinase)
- RGS14 (regulator of G protein signaling 14)
- CSNK1G2 (casein kinase 1 gamma 2)
- MMP25 (matrix metallopeptidase 25)
- OXLD1 (oxidoreductase like domain containing 1)
- RHOT2 (ras homolog family member T2)
- OGFR (opioid growth factor receptor)
- DCAF15 (DDB1 and CUL4 associated factor 15)
- IGFLR1 (IGF like family receptor 1)
- ADAM8 (ADAM metallopeptidase domain 8)
- DHRS13 (dehydrogenase/reductase 13)
- ARRB2 (arrestin beta 2)
- PGLS (6-phosphogluconolactonase)
- ZBTB17 (zinc finger and BTB domain containing 17)
- CNPY3 (canopy FGF signaling regulator 3)
- VPS16 (VPS16 core subunit of CORVET and HOPS complexes)
- CDC42SE1 (CDC42 small effector 1)
- RELL2 (RELT like 2)
- PISD (phosphatidylserine decarboxylase)
- STK11IP (serine/threonine kinase 11 interacting protein)
- STX10 (syntaxin 10)
- TRABD (TraB domain containing)
- LAMTOR4 (late endosomal/lysosomal adaptor, MAPK and MTOR activator 4)
- TEPSIN (TEPSIN adaptor related protein complex 4 accessory protein)
- PPP4C (protein phosphatase 4 catalytic subunit)
- DEF8 (differentially expressed in FDCP 8 homolog)
- CCM2 (CCM2 scaffold protein)
- SIRT6 (sirtuin 6)
- KAT8 (lysine acetyltransferase 8)
- INTS15 (integrator complex subunit 15)
- EGLN2 (egl-9 family hypoxia inducible factor 2)
- YJU2B (YJU2 splicing factor homolog B)
- ABCA7 (ATP binding cassette subfamily A member 7)
- XPO6 (exportin 6)
- PIP4P1 (phosphatidylinositol-4,5-bisphosphate 4-phosphatase 1)
- SIRT7 (sirtuin 7)
- MTMR14 (myotubularin related protein 14)
- DEDD2 (death effector domain containing 2)
- SH2B2 (SH2B adaptor protein 2)
- CCDC22 (CCC complex scaffolding subunit CCDC22)
- SPSB3 (splA/ryanodine receptor domain and SOCS box containing 3)
- ARHGEF1 (Rho guanine nucleotide exchange factor 1)
- TRAPPC14 (trafficking protein particle complex subunit 14)
- GRB2 (growth factor receptor bound protein 2)
- ICAM3 (intercellular adhesion molecule 3)
- PITPNM1 (phosphatidylinositol transfer protein membrane associated 1)
- NUDT16L1 (nudix hydrolase 16 like 1)
- RAB24 (RAB24, member RAS oncogene family)
- RAB35 (RAB35, member RAS oncogene family)
- LPAR2 (lysophosphatidic acid receptor 2)
- SPATA2L (spermatogenesis associated 2 like)
- R3HDM4 (R3H domain containing 4)
- SNX11 (sorting nexin 11)
- PRR14 (proline rich 14)
- GMIP (GEM interacting protein)
- RARA (retinoic acid receptor alpha)
- ZDHHC18 (zDHHC palmitoyltransferase 18)
- MBOAT7 (membrane bound acylglycerophosphatidylinositol O-acyltransferase MBOAT7)
- IMPDH1 (inosine monophosphate dehydrogenase 1)
- PEX16 (peroxisomal biogenesis factor 16)
- COTL1 (coactosin like F-actin binding protein 1)
- LIME1 (Lck interacting transmembrane adaptor 1)
- WRAP73 (WD repeat containing, antisense to TP73)
- UNC119 (unc-119 lipid binding chaperone)
- RNF166 (ring finger protein 166)
- LIMD2 (LIM domain containing 2)
- STARD3 (StAR related lipid transfer domain containing 3)
- AIP (AHR interacting HSP90 co-chaperone)
- ZBTB48 (zinc finger and BTB domain containing 48)
- ARRDC1 (arrestin domain containing 1)
- FLOT2 (flotillin 2)
- ZFYVE27 (zinc finger FYVE-type containing 27)
